Multifocal choroiditis
Homo sapiens, Enrichr library Rare Diseases GeneRIF ARCHS4 Predictions

Set type: genes associated with a disease
Resource: https://www.ncbi.nlm.nih.gov/gene/about-generif

Genes (200):
ABTB2, ACOD1, ACSL1, ACSM5, ADORA2A, AFM, AGXT, AKR1C4, ALB, AMPD3, ANGPTL3, AOX1, APCS, APOC1, APOC4-APOC2, ARG1, ARHGAP31, ARHGEF10L, ATF5, BAAT, BATF2, BCL3, BHMT2, C1QA, C1QC,
C1R, C1S, C2, C3, C4A, C4B, C4BPA, C5, C6, C8A, C8B, C9, CCL3, CCL3L1, CCL3L3, CCR5, CCRL2, CD163, CD274, CD40, CD68, CDKN1A, CEBPB, CFHR1, CFHR2,
CFHR3, CFHR4, CFHR5, CLCF1, CMPK2, COXFA4L3, CPB2, CREG1, CSF3, CTSB, CTSZ, CXCL2, CXCL3, CYP2C8, CYP2C9, DHX58, DPYS, DRAM1, DUSP5, EHD1, EPHX1, EPOP, F13B, F9, FCAMR,
FCGRT, FFAR3, FGA, FGB, FGL1, FLVCR2, FNIP2, FOLR2, FTL, GBP1, GPR132, GPR84, GRAMD1A, GRN, HAO1, HELZ2, HP, HPX, HRG, HSD17B6, ICAM1, IER3, IFIH1, IFIT3, IL15RA,
IL1B, IL1RN, IL27, IL6, INHBC, INSIG1, IRAK2, ISG15, ITIH1, ITIH4, KMO, KNG1, LACTB, LAMP1, LGMN, LILRB2, LILRB4, LILRB5, MAPKAPK2, MAT1A, MBL2, METRNL, MFSD2A, MMP19, MSC,
MTND4P20, NECTIN2, NEURL3, NFKB1, NFKB2, NFKBIE, NINJ1, NIPAL4, OASL, ORM1, ORM2, OSGIN1, PAH, PDGFB, PFKFB3, PIM3, PLAUR, PLG, PML, PTGS2, PTPN1, PTX3, PXDC1, RAB7B, RASL11A,
RELB, RGL1, RIPK1, RNASE1, RNF19B, RP4-608O15.3, RP5-966M1.6, SDS, SEC16B, SELENOP, SERPINB2, SERPINC1, SERPING1, SIGLEC1, SLAMF1, SLAMF7, SLC15A3, SLC22A1, SLC22A7, SLC25A28, SLC2A2, SLC2A6, SLCO1B1, SNX9, SOCS1,
SOCS3, SOD2, SPHK1, SPSB1, SQOR, SRC, STAB1, TDO2, TICAM1, TMEM63B, TNFAIP2, TNFAIP8, TNFSF9, TNIP1, TNIP3, TOM1, TRAF1, TRIP10, TSLP, UGT1A4, UGT2B4, VTN, WI2-1896O14.1, XXBAC-BPG116M5.17, ZC3H12A
